Organism: Homo sapiens
Source: ChEA3 tissue library, innate immunity
Content: genes co-expressed with the factor in samples of this tissue

Co-expressed genes (299):
TTLL3, RP11-206L10.2, LENG8, PRR12, POLR2J3, TRIM66, SRCAP, PHF12, ARAP3, SRRM2, ARHGEF1, CIC, CICP14, MTATP6P1, FAM157A, RPL32P3, RNF44, SPDYE16, KMT2D, OR7E94P, DUXAP9, MTND2P28, TRERF1, KCTD13, EP400,
CPSF1, CMTM1, MT-ND2, ERF, MEF2D, MT-ND4, CICP16, MT-ND1, SPDYE6, TGFB1, SETD1A, MT-CYB, RAB40C, GTF2IP12, CCDC57, DOCK5, SPDYE15, RP11-384K6.6, MT-CO2, AL589743.1, RP11-274B21.2, ATG2A, PRAME, HCFC1, DGKZ,
CFAP58, MAP2K7, HNRNPA1P49, RP11-291L22.9, ATP2A3, SPDYE5, RNPC3, ZNF384, OGG1, DDX39B, DCAF8, CASS4, INO80B, SEC31B, GTF2IP20, NSUN5P1, FAM193B, SH2B1, MED12, MAPK8IP3, OLIG2, ERCC1, ATXN2L, KCNC3, TAF10,
RPL28, LRCH4, DUSP7, MGRN1, MPZ, SLC12A6, ANKMY1, UBALD1, AL365181.1, RAC2, CARD8, ZNF740, MT-ATP6, POM121, RP11-299H22.3, ZBTB7B, CTC-471F3.5, PI4KAP2, KCNH4, KMT2B, FOXP4, MTND6P4, FAM229A, TRIB1, SZT2,
MBD6, PRAM1, BRD4, BRPF1, PTPN7, VAMP1, CCDC88C, FRY, EP400P1, WASH5P, SELENON, CSNK1G2, SPEN, RP11-1007J8.1, CLDN15, ZDHHC3, NBEAL1, ZMYND8, APOC4-APOC2, AC141586.5, NFIC, ZNF839, FCF1P7, SETD1B, ZNF609,
MID1IP1, FBXO46, BAG6, LOXHD1, PPAN-P2RY11, PLEKHM1P1, SH3BP2, STAC2, RP11-259G18.2, PBX2, SYVN1, NPIPB5, RP11-619A10.1, ZBTB7A, ADGB, AC006116.20, AC139712.2, ZNF804A, HHLA2, PMS2P3, SP1, ATP11A, GIT1, C22orf42, MNT,
MBD1, GTF2IP13, IGSF10, ZNF528, KHDC4, YBX1P8, PDPK2P, UBE2V1, GRK2, CNOT3, STIM2, RPL37, GIGYF1, MLXIPL, HIVEP3, PROSER3, LY6G5B, MPV17L, RTN4RL2, FBRSL1, HNRNPA1P68, PTX4, OR2D3, PRRC2A, RUSF1,
CALCOCO1, MPL, SSC5D, PDLIM7, DNAH1, SLC30A3, DNHD1, RFLNB, RP11-792A8.1, ABCB9, MEN1, LA16C-431H6.6, RAD23A, TSC2, TNFSF14, PTP4A3, HMGA1, SNAPC4, ATXN2, CREB3L2, ARID1A, LDLRAD2, SLC25A39P1, ST6GALNAC6, EP300,
FBRS, BMS1P1, TBC1D10B, LRP5L, DDA1, SAMD10, QTGAL, ZXDC, FCHO1, TRIM8, EIF2AK1, EZH1, MCTP2, RPS17, FOSL1P1, MTCO3P29, TCHP, TSSK4, HEMK1, GATAD2B, MT-ND5, FBXL13, PRSS51, ZYX, RP3-521E19.3,
SLC35E1, ARMH1, UBE2G2, RFX1, GP6, RPL37A, SLC9A1, RPL23A, TMC8, POM121C, ANKRD13D, IRF3, GSK3A, ATG4B, PER2, ATF6B, IGFN1, NTSR1, WDTC1, TUBGCP6, SMG1P7, XKRX, CLCA4, TYK2, ZNF213,
EGR2, OTUD7B, FGFRL1, SPDYE2, PDP2, RPL27A, RABL2A, ZNF587, AL590762.11, UBAP1L, SSU72, TRIM41, KLF3P1, ISL2, D2HGDH, N4BP2L2, RP11-504P24.3, CRTC1, AHDC1, SRRM5, DOK3, HERC2P9, GFOD1, MT-CO3, QRICH1,
RP11-958N24.1, TRMT2B, RDH13, KRI1, AC004057.1, PRR14, CBL, PITPNM1, PABPN1, ITGA6, HNRNPUL1, SLC17A7, MT-ND6, MYH14, FAM193A, SIN3B, BICRA, COPS7B, TRAPPC12, FCHSD1, ZNF621, P2RX1, RPS11, RPL27

Transcription factor: MZF1 (myeloid zinc finger 1)
